Organism: Homo sapiens
Source: Harmonizome dataset GO Biological Process Annotations 2025
Set type: biological process
Association: gene-biological process associations from curated gene annotations
Measurement: association by literature curation

Genes (17):
AIFM2, COQ2, COQ3, COQ4, COQ5, COQ6, COQ7, COQ8A, COQ8B, COQ9, NDUFA9, NQO1, PDSS1, PDSS2, RTN4IP1, STARD7, UBIAD1

Gene set: ubiquinone metabolic process
The chemical reactions and pathways involving ubiquinone, a lipid-soluble electron-transporting coenzyme. (Gene Ontology, GO_0006743)
Link: http://amigo.geneontology.org/amigo/term/GO:0006743
